Transcription factor: Tet3 (tet methylcytosine dioxygenase 3)
Species: Mus musculus
Database: TFLink, small- and large-scale evidence

Targets (2224):
Bola3, Clta, Ddx1, Itpkc, Tex261, Smoc1, Zcchc7, Zfp738, Galt, Spg7, Trim34a, Cdadc1, Dnajc25, Nxf1, Zc3h13, Wrap53, Prpsap2, Tpx2, Pdhb, Ppp1r8, Tmem41a, Selenoi, Raver1, Rnf169, Fam133b,
Ddx41, Dhx8, Anapc10, Trim41, Eloc, Tuba1b, Myg1, Med28, Sin3b, Ddb2, Mapkapk2, Slit2, Nudt1, Ssb, Rrs1, Rnps1, Rps6kb2, Brd2, Gtpbp6, Acvr2a, Pfkfb4, Ash2l, Bcdin3d, Alpl, Rab3gap1,
Hps4, Rps23rg1, Lpin3, Ksr1, Prkaa1, Rnf44, Yae1d1, Agtpbp1, Arhgef11, Ubap2, Fam53c, Ccdc13, Afg3l1, Fgfr2, Srfbp1, Lactb2, Ipo13, H2ac22, Armc7, Zfp932, Pik3ca, Gnas, Ak1, Rpl10a, Smg9,
Srpra, Rab22a, Tsc22d4, Tmem131, Igsf9, Dusp9, Xpot, Slx4, Mtus2, Rps15a, Uck2, Zfp410, Trim25, Odf2, Vcl, Lmbr1, Sf3b3, Sdc4, Rrp8, Larp4, Csk, Eapp, Pigl, Calm2, Timm23,
Rpl41, Rhpn2, B4galnt3, Sfxn4, Tomm40, Ddi2, Gadd45a, Matn2, Haus3, Mef2b, Polr3e, Desi1, Dop1a, Med13, Tjp2, Impdh2, Taf4, Edf1, Plag1, Oxsr1, Plekha4, Hbegf, Scfd1, Hddc3, Cct5,
Msh4, Mmp25, Irf1, Rps20, Txnip, Nob1, Rpl7l1, Epn1, Mrps23, Nfe2l2, Swap70, Ttc39d, Pdxp, Golga4, Rest, Hgh1, Cox10, Ppil4, Mki67, Sf1, Lig4, Spty2d1, Krit1, Nudt9, Gm9958,
Usp21, Tubb2b, Tcerg1, Ift122, Zfp963, Zfp879, Plekhm3, Srrd, Flna, Nopchap1, Matr3, Mob1b, Lgals1, H2ac20, Polr1b, Zbtb11, Snrnp70, Apobec3, Lmtk2, Ppp2r5c, Gm26920, Mindy1, Cyp27a1, Fam43a, Hmgb2,
Mcfd2, Sike1, Pelp1, Acsl3, Ccdc59, H2ac7, Zfp12, Msmo1, Eif5a, Adamts1, Errfi1, Dnph1, Atp10a, Cwc25, Pcnx4, Ints6l, Slc26a2, Nol7, Ctnna1, Ndufa9, Pex16, Golga5, Kcnn3, Tdp2, Mrm2,
Zcrb1, Frmd6, Jmjd7, Gm28557, Rasl11b, Smc3, Mrm3, Mtg2, Mgat2, Dexi, Upf3a, Aasdhppt, Emd, Phkg2, Ebna1bp2, Sh3bp1, Cenpe, Idh1, Stk17b, Morn4, Zfp707, Tm2d1, Api5, Acot9, Retsat,
Pls3, Anapc1, Xtbd1, Pdpr, Spint2, Crtac1, 1700056E22Rik, Dut, Fbxw7, Pigt, Tbc1d13, Ankib1, Gm42878, Hint1, Mbnl2, Tmem223, Hmgn1, Rbbp5, Tial1, Gprasp1, Snapin, Amn1, Capza1, Nme1, Fasn,
Tra2a, Polr2g, Cox17, Porcn, Rmnd1, Tomm20, Ndufa2, Tmem143, Ccz1, Slc35h1, Prrg4, Vps52, Sh3bp4, Gngt2, Usp30, Cct4, Mybbp1a, Xkr5, Ivd, Rpl15, Lrrc57, Def8, Tprn, Raly, Mapkbp1,
Szt2, Toe1, Tmem41b, Cnot1, Ube2z, Alkbh3, Ercc6l, Hfm1, Terf1, Cdk4, Usp37, Tagln2, Spryd3, H2bc7, Zdhhc4, Setx, Orc1, Trappc13, Gpr63, Gcnt2, Dnal1, Aqp3, Fbxo38, Zmym3, Gspt2,
Smn1, L1td1, Tent5b, Cenpk, Tecr, Ctbp2, Pja1, Dctn3, Sparc, Rtn4, Lyrm4, Snrnp200, Rnf225, Fancm, Zdhhc17, Cdk10, Smg8, Nanog, Gnpat, Crebzf, Angel1, Klf10, Spag1, Nol11, Ankhd1,
Ppp1r7, Arl5a, Ncbp1, Dbt, Lrrc1, Galnt1, Unc50, Map4k1, H2bc21, Ankfy1, Mycl, Rps23, Cyb5d1, Rcc2, Bap1, Fkbp4, Tbc1d31, Rad23a, Txlng, Ccdc174, Slc25a12, Fzd5, Fbl, Arrdc1, Ankrd6,
Rpl32, Ccnq, Sh3yl1, Rpap1, Zfp936, Nme4, Slc5a5, Cd24a, Ddit3, Glod4, Fbxo24, Champ1, Lif, Zfp770, Gm7008, Lrrc49, Myd88, Zswim7, Hspg2, Gon4l, Jpt1, Fbxo3, Tmem141, Golga7, Wdr25,
Diaph1, Itpr1, Rnf113a2, Usp10, Tmsb10, Sclt1, Pls1, Acadm, Nit1, Ccnt1, Zfp111, Mrps18a, Aar2, Kpna2, Nap1l1, Parg, Cdc25b, Abt1, Rap1a, Rp9, Rexo4, Slc7a5, Slc37a4, Pex7, Agbl5,
Jagn1, Acaa1a, Cenpw, Fbxo5, Nars1, Eif5, Alyref, Rbsn, Srd5a1, Grk4, Hmox1, Pomgnt1, Slc38a7, Llgl2, Ccna2, Cfap410, Snrpc, Eef1d, Fnbp4, H4c1, Hmbox1, Tmem132a, Mex3c, Serinc3, Cop1,
Acot13, Gm5475, Nfe2l1, Adat1, Cdca3, Efhc1, Tstd2, Cul4a, Med6, Odad1, Ppp2r5d, Tomm7, H2bc4, Ramac, Sik3, Cenpl, Pex12, Lzic, Nop56, Snx27, E2f3, Rps8, Anapc2, Lysmd1, Adh5,
Clpb, Pik3r3, Tvp23b, Nanp, Atf7, 4931422A03Rik, Nes, Selenot, Pold1, Morc2a, Iqcg, Nub1, Chac1, Ubxn1, Cxadr, Arl15, Padi3, Pcbp4, Rps29, Epha2, Numb, Tti1, Gramd2a, Atp6v1d, Fem1b,
Snx5, Ctsl, Ska3, Psmb4, Epg5, Wwc2, Xrcc2, Nckap5l, Zfp827, Eif3j2, Gm20503, Rnaseh2a, Atxn10, Stk4, Dbil5, Sde2, Emsy, Wdr55, Tmem116, Fzd7, Cdkl2, Trmt44, Srsf10, Psmc3, Psen1,
Impa2, Cdc42ep4, Mak16, Atg16l2, Arid5a, Actn3, Hnrnpa0, Sack1d, Kank2, Egr1, Rbm12b1, Ptpn11, Pdgfb, Dpp9, Smarcal1, Cotl1, Haus1, Ift46, Abce1, Garem1, Rnf6, Mutyh, Cdc34, Wapl, Chchd5,
Abi3, Tnpo1, Cnnm3, Arc, Safb2, Slc39a1, Adnp, Gpkow, Nop14, Cabyr, Nsmce2, Rgs16, Slc11a2, Coxfa4, Ldha, Zfp868, Zfp383, Ythdc1, Hes6, Atp5mc3, Spata2, Sec24a, Pip5k1c, Iars2, Ywhaz,
Drg2, Armc9, Get1, Pabpc4, Fzd9, Mthfd1l, Ppp1r36dn, Mecr, Irgq, Mtx3, Ptpdc1, Gm21411, Aldh9a1, Uqcc4, Mbip, Irf2, Epop, Got1, Accsl, Pggt1b, Zfp809, Stk16, Bmpr2, Tgds, Ccdc117,
Akap8, Gtf3c3, Ncaph, Zfp27, Gm19426, Gemin2, Nploc4, Rab42, Ppif, Cpsf1, Ngf, Gpr19, Hdac1, Pask, Flnb, Aldoc, Dcaf15, Ccdc162, Nol8, Dus4l, Mcm8, Krr1, Dync1h1, Arhgap35, Rsl1,
Eif3g, Fam72a, Kif2c, Slc2a3, Amd1, Plk5, Urgcp, Gm13283, Rprd1b, Coprs, Adar, Ssmem1, Gatb, Dis3, Pank1, Mrpl42, Blvrb, Larp1, Slc2a1, Nrarp, Pitrm1, Lonp1, Pcca, Zfp972, Dnajc12,
Atg14, Dnajc1, Ttc41, Ppp1r3c, Hs6st1, Slc1a5, Gtf2b, Csrnp2, Ube2a, Atp1b2, Nt5dc3, Kptn, Ikbkg, Spryd4, Prdm9, Phf7, Zfp729b, Zfp326, Rab4a, Snai1, Trim28, Edem2, Cenpt, Atpsckmt, Mrps18c,
Rnf25, Dnajc8, Plin5, Denr, Tmem175, Cenpp, Opa1, Rps16, Ttc19, Slc7a1, Zcchc10, Jmjd1c, Cnot7, Prpf38b, Ftl1, Asl, Magoh, Dnajb2, Gsto1, Tars3, Ccnk, Taf11, Alg1, Bzw1, Ift27,
Bloc1s4, Pcid2, Pex14, Lrch4, Igsf10, H2bc22, Tmem129, Klf5, Ppfia3, Ttc7, Add1, Cdkn1a, Ddx49, Ogdhl, Nphp4, Actr1b, Rap1gds1, Thop1, Pofut2, Kbtbd2, G3bp1, Plbd2, Ap2b1, Phf14, Hist1h2ap,
Kdf1, Fkbp2, Trp53bp1, H2ax, Hspa8, Zfp513, Calm3, Gsto2, Adsl, Mbtps1, Dpm2, Stk36, Sarm1, Vamp1, Cldn4, Znrd2, Crtc1, Gm20390, Nisch, Acbd5, Hsd17b12, Polr3d, Ifrd1, Serpine1, Pum3,
Snrpb, Kyat3, Celf4, Ndufs3, Srp19, Prdx2, Sfpq, Atf5, Reep4, Ippk, Vps35l, Ndufs7, Nup93, Dpp8, Hmgxb3, Itfg2, Bcl7c, Kyat1, Yipf2, Mthfd2, Cptp, Akr1a1, Pdrg1, Trmt1, Ankrd12,
Hdac6, Supv3l1, Vgll3, Epcam, Hjurp, Cct2, Tapbp, Ccne2, Rabepk, Dapk3, Atp6v1g1, Sf3b1, Mcm6, Actb, Rps27, Sgms1, Gemin4, Psme4, Apoe, Grcc10, Rps2, Gorasp2, Tmem230, Depdc7, Kiz,
Pigu, Med22, Cfap57, Nup155, Zfp420, Pabir1, Bub3, Txndc9, Cpap, Gfpt2, Rps27l, Zfp768, Gpc5, Rpl14, Mettl25, Slc25a33, Pom121, 2810408A11Rik, Rpl36a, Tdrkh, Ddx23, Pdlim5, Hexim1, Gdf9, H3c1,
Rad51ap2, Nup133, Upf3b, St6gal1, Adam19, Cdk1, Itga3, Hypk, Atad3a, Slc25a38, Mtcl1, Prpf4, Ddx39a, Terf2, Psmb2, Slc25a15, Gsk3b, Sumf1, Smndc1, Herc4, Srsf11, Srebf1, Mmp14, Alkbh1, Setd5,
Mitd1, Ier5l, Mrpl3, Pcgf1, Ston1, Gapdh, Phka2, Rdh5, Col18a1, Ankle2, Mcl1, Stx16, Uba52, Pdlim7, Mon1b, Rps17, Elk4, Exog, Cetn4, Kxd1, Cep295, Lhfpl6, Zcchc18, Las1l, Rmdn1,
Timm21, Ube2v2, Zfp617, Copa, Trappc2, Gorab, Cttn, Gpr180, Smtn, Mertk, Sumf2, Tmem147, Kitl, Washc5, Med15, Pnp, Ccnyl1, Fbxo47, Wdr4, Nubpl, Tubb3, Ascc2, Stc2, Rpf2, Atp1a1,
Hnrnpl, Cope, Plekhm1, Chtop, Taok1, Tzmp1, Zfp398, Stx17, Eif3b, Ginm1, Mccc1, Cblc, Hyls1, Zfp819, Hsf2bp, Gadd45b, Gtf2a1, Sae1, Bop1, Cers5, Rab11fip3, Glb1, Efnb2, Mcts1, Mrpl57,
Bicd1, Magi2, Syngr4, B3galt4, Sugct, Napg, Mepce, Pate2, Lap3, Ubiad1, Nkx3-1, Ccnl1, Smpd4, Atrx, Rusc1, Akip1, Cep104, Rrp1b, Mtpap, Ppm1f, Zscan21, Chga, Zfp599, Cyc1, Eed,
Selenoh, Hsf1, 4930550C14Rik, Tti2, Poldip3, P4hb, Zer1, Nherf1, Fez2, Limk2, Rbm42, Nop58, Chka, Snapc3, Metrnl, Tceal9, Mtif2, Smad1, Timm8a1, H2-M5, Trap1, Ermardl1, Armcx5, Josd2, Nudt4,
Rmdn3, Coa5, Id1, Pdhx, Ing1, Usp5, Nectin3, Timm44, Sestd1, Kif13b, Baiap2, Rpl38, Prdx6, Uhrf2, Tcea2, Dynll2, Atp2a2, Hnrnph2, Exosc4, Ulk1, Cpsf2, Tor1a, Ubr5, Mapkapk5, Lgr4,
Zfp959, Pcyt2, Akirin2, Map3k9, Srpk1, Pou4f1, Pfdn2, Pttg1, Arsk, Rad54l, Slbp, Rbm27, 2210016L21Rik, Caap1, Ncoa4, Ell2, Naa38, Acp1, Ralbp1, Bud13, Tsnaxip1, Abhd10, Whr1, Wdr45b, Zfp933,
Itpa, Nup214, Stmn2, Ilf2, Cep55, Eef1akmt3, Tmem109, Fam219b, Cmip, Ptms, Zdhhc3, Zcchc3, Abca8b, Cflar, Dffb, Gtse1, Nr3c2, Elavl3, Dhps, Dok2, Ccdc34, Ctnnb1, Kat6b, Fbrsl1, Galnt9,
Eef1b2, Nudt5, Haus2, Cdc42, Kifc5b, Emc7, Gdpd5, H2ac18, Eaf2, Tnfrsf12a, Gmeb2, Ccdc15, Tex10, Pfas, Cstf3, Renbp, Elp6, Lrrc51, Klhl36, B4galt7, Man1b1, Coa4, Cldn5, Tubb5, Oma1,
Crbn, Ankrd27, Thbs1, Adpgk, Qpctl, Tmem80, Atat1, Ddx11, Fech, Bloc1s1, Tbca, Vps8, Qtgal, Fat1, Mreg, Ykt6, Ddr1, Ranbp2, Pi4k2b, Dhx32, Ss18, 9530068E07Rik, Rplp2, Ssbp1, Hnrnpdl,
Pmf1, Rfc3, Hnrnpr, H2bc3, Ppp1r2, Sart3, Spdl1, Cdkn2d, Nfkbia, Mafb, Tspan14, Fermt1, Ppp1r12c, Gpx3, Rpp30, Zcchc4, Sh3bp2, Tmem88, Gng7, Rps10, Gm42688, Tcim, Zpr1, Cfap44, Dhrs1,
Tsc22d1, Pnrc2, Tmem132b, Zfp51, Zfp449, Rgl2, Zfp146, Ccp110, Mcoln1, Sephs2, Iqcb1, Trim13, Gpr176, Hexa, H3c2, Polr3h, Tfpt, Helq, Trim52, 1500011B03Rik, Ermardl2, Bcl2l2, Ube4a, Abcb1b, Slc43a1,
Rex1bd, Lias, St8sia5, Rplp0, Zfand2a, Mettl3, Zfp148, Adgrv1, Bik, Tbc1d2, Txnrd1, Piezo1, Mrpl16, Pnpo, Gstm2, Foxred1, Depdc5, Ufsp1, Zfp689, Prima1, Ogfod1, Arfgap1, Psmd3, Usp39, Zfp784,
Zfp661, Poc1a, Fubp1, Rnf126, Jup, Mmaa, Ubr2, Dctn5, Ccdc9, Gm8108, Gucd1, Chmp4c, Gm10941, Megf9, Sod1, Zfp36, Oga, Rpp25, Dusp5, Washc2, Topors, Arhgef7, Slc35e3, Hnrnpa2b1, Trim59,
Polr2k, Ubfd1, Efcab11, Ralgapa2, Skic8, Samm50, Trim45, Dlgap4, Alyref2, Gm49342, Rdh13, Suclg2, 1110004F10Rik, Kbtbd7, Rcor1, Cyb561d2, Timm17a, Qdpr, Rnf220, Nagk, Ermard, Sipa1l3, Mrps18b, Acsf2, Tgfbrap1,
Tpi1, Rcn2, Drg1, Otub1, Nudt21, Vps33a, Tra2b, Ndufs1, Srp68, Irf8, Sned1, Eif5b, Klc1, Slc1a3, Gm10722, Ano6, Kdm4a, Zfp345, Zbtb41, D3Ertd751e, Mrpl38, Tcf24, Uqcc6, Myo1e, Afg3l2,
G6pdx, Polr3b, Slc27a2, Gldc, Ofd1, Tubgcp5, Thoc1, Mrps21, Rabggta, Phkb, Shf, H1f4, Ermp1, Cand1, Sft2d1, Nop9, Apela, Lrrc8b, H2ac8, Rbbp9, Mgat5, Hif1an, Btaf1, 2610318N02Rik, P4ha1,
Bbs12, Fam161b, Pptc7, Guf1, Magel2, Frmd5, C1d, Ercc3, Hnrnph1, Cilk1, Ttl, Vps41, H2ac13, Pold2, Tbc1d9, Zfp36l1, Pwp2, Dnajb12, Gm28047, Naa12, Ap3m1, Zfp708, Skic3, Wars1, Fcor,
Rabl6, Tmppe, Polr2j, Man1a2, Ahctf1, Csnk1g3, Kif22, Pard3, Mtln, Ttc1, Crls1, Hsp90b1, Sec14l2, Cdo1, Ccnb2, Casp2, Lin7c, Kctd20, Stx18, Fam241a, Dld, Med8, Mylip, Wdr5, Epc2,
Apex2, Rpl26, Alg12, Extl3, Tufm, Cirbp, Rpl3, Mrps17, Lin9, Foxh1, Racgap1, Blcap, Bsg, Atrnl1, Paxip1, Tnfaip8, Il4i1, Fam135a, Ramacl, Chchd7, Eif1a, Mettl1, Acer3, Sigirr, Pdia3,
Prrg1, Phlda3, Espn, Coasy, Tmem120b, Tma16, Eif4a2, H1f5, Mdh1b, Ppt1, Nedd1, Pikfyve, Zc3h4, Dbr1, Gk5, Bbs4, H2ac4, Noc4l, Glul, Ddit4, Stam, Rras2, Ppp1r10, Mtpn, H1f2,
Ccnh, Gpam, Ccno, 1810024B03Rik, Slc25a30, Fyttd1, Gla, Rgs9bp, Farp2, Dusp4, Pus7, Clk1, Zbtb37, Nr1h2, Klf2, Snrpd2, Fam120a, Anapc11, Grina, Zswim6, Snx8, Ssc4d, Tspyl4, Vegfa, Snf8,
Prpf18, Usf2, Ddx21, Inafm2, Galnt2, Cdc14a, Rpl10l, Zfpl1, Itm2b, Pus1, Vps11, Nmnat1, Cip2a, Sergef, Snrnp48, Cecr2, Nsrp1, Lats1, Cfap47, Abhd13, Mpg, Atg4c, Crebrf, Tmem87b, Klhl2,
Prdm10, Tspyl3, Utp15, Ngly1, Tomm34, Dppa5a, Gmfb, Mul1, Srsf3, Selenoo, Fmnl2, Sacs, Dtwd2, Pak1ip1, Rpl22l1, Abi2, Rpl13, Ier2, Pdcd2, Kat6a, Vps18, Prxl2a, Setd3, Safb, Ptdss2,
Ier5, Timp3, Snx1, Taf13, Atad1, Nelfb, Wdr1, Mtarc2, Tubb4b, 2810021J22Rik, Mrpl9, Tmpo, Acy3, Plch1, Tmed9, H2ac6, Arrdc3, Lmbrd1, Chd4, Zc3h10, Hdgfl2, Hnrnpab, Myl6, Mesd, Ap2m1,
Dnm1l, Aldh4a1, Aurkaip1, Ncstn, Drap1, Nudc, Dcaf17, Trpm8, Rnd3, Gm12830, Pgrmc1, Glce, Mrps33, Cbx7, Rab21, Fbxw2, Gm28043, Dnmt1, Esco2, Rps13, Tipin, Camk2d, Dhx34, Scamp3, Eif2b3,
Tmem260, Ikzf5, Ndor1, Eif2s3x, Gm26965, Ncbp2as2, Dars2, Rell1, Xpo4, Rpl23, Ctsc, Ypel1, Slc3a2, Mark3, Zmiz2, Ankrd17, Wars2, 4930447C04Rik, Snip1, Tmem220, Ppp4r2, Herpud1, Ccn1, Nkiras1, Abcc1,
Mpp3, Fnip2, Bfsp1, Nsun2, Kri1, Cd2bp2, Mkks, Gm2237, Slain2, Zfp395, H2aj, Dnajc11, Rps24, Pphln1, Srsf7, Mrpl2, Xab2, Deaf1, Gm5113, Rbm17, Xpnpep1, Cpsf4l, Xrn2, Rps12, Gpld1,
Tab2, Kcnc3, Mfap1a, Kpnb1, 6820408C15Rik, Tex14, Adam10, Zbtb22, Nnat, Cdkn1c, Ost4, Foxi3, Catsper2, Elk1, Rpl31, Chchd2, Magi1, Mgme1, Trib1, Dnali1, Dnajc30, Oat, Tcp1, Rbm39, Tmem39b,
Rhot1, Usf1, Dus3l, Osbpl5, Tcea1, Gcdh, Dynlt2b, 2410002F23Rik, Dnajb9, Kdm5b, Pold3, Rdm1, Flrt3, Tex19.1, Tmem63c, Hif1a, Fpgs, Rnf2, Ina, Enpp3, Grin3b, Atp9b, Xrcc6, Nipsnap2, Sh3bgrl2,
Snx6, Pop4, Tst, Nprl3, Bud23, Rcc1, Smg1, Maged1, Cd1d1, Fnbp1l, Ppm1b, Kctd10, Ints8, Tmem54, Cdk12, Rad51c, Acadsb, Micu2, Ddx56, Ndufaf1, Agfg1, Rad21, Btg1, Msh2, Arhgap19,
Gch1, Wdhd1, Tfcp2, Stmn1, Luc7l, Rbm12b2, Tmem209, Socs1, Ptpn23, Trpm4, Cog2, Grb2, Traf7, Rhob, Abtb2, Slc4a11, Set, Map9, Fah, Inhca, Appl1, Rlf, Ube2l3, Cmtr1, Gtf3c6,
Ccdc170, Rtkn2, Hk2, Cpeb3, Cog4, Mettl17, Ccdc57, Dcun1d4, Uchl1, Micos13, Kit, Farsa, Akr1b1, Insig1, Clpx, Saxo6, Adam23, Hsp90aa1, Ankrd24, Ramp3, Cnpy3, Nin, Pnrc1, Bcas2, Eml4,
Cwf19l1, Mtdh, Ifit2, Cog5, Rps26, Trappc8, H2ac15, Ndufa11, Snrpd3, Mpst, Lfng, Prpf38a, Rpl22, Usp53, Kmt2b, Trabd, Slc25a53, Drc5, Atp8b3, Tubgcp6, Zfp961, Herpud2, Luzp1, Arhgef18, Id2,
Iscu, Mfap1b, Tor1b, Fblim1, Pgm3, Wdr90, Syt11, Rpl10, Zyx, Kbtbd8, Scrt1, Ndufv3, Ube3b, Cfap298, Brca2, Pomp, Prdm11, Srgap2, Zc2hc1a, Evc2, Grpel2, Cs, Vars2, Rpl4, Atr,
Rab35, Aacs, Mob1a, Bckdk, Apip, Cep250, Dcbld2, Wdr43, Fam169a, Trmt6, Chuk, Rps18, Prorsd1, Cdk19, Tmem154, Mrpl35, Nkrf, Slc30a6, Spry1, Papolg, Drosha, Pgm2l1, Cdca5, Otulin, Zdhhc24,
Tuba4a, Kremen1, Psma4, Ipo7, Slirp, Rpl35a, Rragc, Dynll1, Cenps, Grwd1, Mfn2, Mrpl12, Pet100, Esyt3, Bicdl1, Cul4b, Prkab1, Cdc20, Dusp10, Als2, Eif3a, Pdp2, Ints6, Neurl4, Dxo,
Ddx19a, Rbm8a, Kansl3, H2ac23, Zfp566, Celsr2, Tacc3, Dnajb4, Pcdh8, Mrpl30, Slx4ip, Polr2c, Pnpla6, Med21, Tdrd3, Ruvbl1, Id3, Wdr11, Vps37a, Tmem97, Hdgf, Sptlc2, Uqcc1, Gm20521, Fndc3b,
Tmem150a, Napb, Bak1, Pdxk, Kank3, Wbp11, Med9, Ppwd1, Poln, Magohb, Adamts19, Babam1, Mrpl28, Ndufb8, Emc4, Nop2, Jade1, Kif11, Grk2, Fntb, Maskbp3, Rpf1, Irf2bp1, Ssh2, Kbtbd6,
Tfcp2l1, Trim68, Gtf3a, Fam117a, Eef1a1, Eps15l1, Heatr3, Nubp1, Hsp90ab1, Lrrcc1, Tardbp, Commd5, Tesc, Adamts9, B4galt3, Timcc, Acot8, Bnip3, Zfp26, Brms1l, Dele1, Uqcrq, Zfp553, Rab13, Odc1,
Chmp6, Slc25a39, Ptpa, Gabbr1, Dnaaf19, Calm1, Elmod3, Dtd1, Kif7, H2ac11, Cyth3, Creld1, Rab1a, Wasl, Gabpb1, Rrp12, Med7, Trp53, Marchf3, Itpr3, Ankra2, Zwilch, Ndufaf7, Nipa2, Zng1,
Nabp1, Rbx1, Spopl, Six1, Rrn3, Ncor2, Epc1, Shank1, Prpf31, Actl6a, Kctd12, Mnat1, Zkscan1, Desi2, Pigk, Elavl2, Ncbp2, St7l, Txnl4a, H2bc18, Sox11, Pfdn5, Rpusd2, Ttc9c, Mrps2,
Rtcb, Prmt5, Creld2, Blm, Nop10, Polr2a, Ccdc47, Gak, Edem3, Scnm1, Zfyve16, Fastkd2, Pspc1, Cox18, Scp2, Mtfmt, Mthfsd, Sf3b4, Tmx1, Mad2l1bp, Morf4l2, Ssna1, Septin11, Ints11, Cdc7,
Gls, Rab34, Ino80d, Amotl2, Klhdc4, Tmbim4, Xrcc5, Ccnd1, Fut10, Kbtbd4, Cdc123, Stx4a, Khsrp, Zfp706, Soat1, Gbx2, Tsg101, Rwdd2a, Gtf3c4, Washc4, Tubb6, Rsrp1, Mrpl18, Dph7, Trim23,
Zfp35, Cited2, Ik, Mrps25, Ddx18, Nme3, Mettl16, Kctd3, Sucla2, Copz1, Tmed7, Zfp81, A4galt, Ggnbp1, Mettl14, Mpv17l, Fdx2, Gca, Wdr76, Pheta1, Sec61a2, Lmna, Itga6, Gnb1l, Itprid2,
Jpt2, Mterf3, Nfyb, Klf3, Hmga1, Zfand3, Eif3k, Aldoa, Ndufb7, Shld1, Zfp943, Ifi30, Pcmtd1, Zfp422, Ubp1, Vamp4, Ubb, Zfp251, Prkrip1, Cherp, Mdm4, Rps19, Pabpc1, Rrm2, Ctbs,
Jtb, Hddc2, Fscn1, Egln3, Commd10, Ninl, Agps, Glb1l, Btbd7, Asrgl1, Adm, Mest, Ddx51, Tamalin, Tbc1d7, Crat, Gabre, Tmem242, Atxn1l, Ociad1, Mapk1, Ilk, Exosc7, Ccdc77, Zmat2,
Slc38a2, Otud3, Large2, Acp2, Abcc4, Rpl7a, Mapre1, 4933424G06Rik, C2cd4b, Mrpl54, Rangrf, Ccdc12, Dtwd1, Capzb, Dzip3, Gm28042, Nyap1, Ubqln1, Aplp2, Pole4, Gtpbp1, Kpna1, Katna1, Chac2, Slc35e1,
Dhx36, Mrps35, Psmd7, Pbk, Pfkfb1, Por, Rprd2, Gnai2, H2ac10, Nptx2, Sigmar1, Trim32, Rnf34, Gm10715, Rpl6, Pigg, Prpf40b, Plk2, Tefm, Zc3h15, Sub1, Lrch3, Hook2, Crkl, Cebpz,
Socs4, Smarcd1, Plcg1, Rhot2, Atp5f1a, Eef2, Eif2b5, Cripto, Cmas, Zfp296, Npm1, Cactin, Add3, Utp14b, Eef1g, Malt1, Akr1c19, Pin1, Ctsz, Atf6, Midn, B4galt1, D8Ertd738e, H2-K1, Slc38a4,
Smad4, Rnf8, Serinc4, Ssr3, Zswim3, Cdc26, Wdr33, Mplkip, Kcnk5, Nrp2, Fam227b, Rpl39, Zfp830, Tmed2, Phactr4, Zc3hav1l, Dcph1, Gm20403, Rubcn, Snap23, Acad12, Oxsm, Vps39, Bub1b, Znhit3,
Baz1b, Kcnab2, Tfip11, Mocs2, Ubl7, Cdpf1, Serinc1, Cyb561d1, Arhgef1, Gmppa, Fancc, Fbxo48, Hes1, Rpl9, Hnrnpul2, Tob2, Alg8, Vmac, Erp29, Trnp1, Sgf29, Ints5, Spice1, Zfp975, Wdr74,
Fan1, Tigd5, Coq6, Pebp1, Mknk2, Palb2, Nup107, Wipf2, Peli1, Ppp4r3a, Topbp1, Sptbn4, Tmem183a, Slc25a4, Fam220a, Pnpla2, Mphosph8, Dmtf1, Sar1b, Nudt3, Saal1, Edc4, Mylk, Anapc15, Pafah1b3,
Zfp87, Ctnnd1, Ing2, Mrps30, Fbxo36, Nprl2, Rnd1, Epb41l4b, Isy1, Tmem203, Ube2n, Net1, Rpl28, Calr, Sun1, Sumo3, Ppa1, Ccn2, Ddx42, Lims1, Nucb2, Pcmt1, Ucp2, Agrn, Baz1a,
Maea, Eftud2, Gosr1, Marchf5, Elf2, Flywch2, Zbtb17, Pwwp3b, Snrpg, Mat2a, Ggcx, Srrm2, Rbpj, Pdpn, Polr2d, Arhgap29, Zmym5, Tor1aip2, Mkln1, Spink10, Utp3, Usp24, Fth1, Sh2d3c, Ppan,
Polr1f, H2bc27, Sumo1, Cct6b, Strip1, Fmr1nb, Abi1, Tfap2c, Chic2, Tnrc18, Fzd2, Ier3, Dus1l, Mettl8, Uqcrb, Gpaa1, Idua, Ears2, Azin2, Rffl, Smo, Cops8, Dcp1b, Iws1
